mitotic spindle (GO:0072686)
Homo sapiens, miEAA, GO Annotations indirect mature

microRNAs (1631):
hsa-miR-4716-5p, hsa-miR-3619-5p, hsa-miR-6811-3p, hsa-miR-3167, hsa-miR-6807-3p, hsa-miR-4715-3p, hsa-miR-8052, hsa-miR-23a-3p, hsa-miR-9-5p, hsa-miR-4536-3p, hsa-miR-382-3p, hsa-miR-2467-3p, hsa-miR-5586-3p, hsa-miR-6827-3p, hsa-miR-505-5p, hsa-miR-193b-5p, hsa-miR-520f-5p, hsa-miR-377-5p, hsa-miR-584-5p, hsa-miR-5585-5p, hsa-miR-498-5p, hsa-miR-3609, hsa-miR-6806-3p, hsa-miR-4797-5p, hsa-miR-3121-3p,
hsa-miR-3620-5p, hsa-miR-155-3p, hsa-miR-4747-5p, hsa-miR-1231, hsa-miR-3662, hsa-miR-1207-3p, hsa-miR-2682-5p, hsa-miR-122b-5p, hsa-miR-106a-5p, hsa-miR-8073, hsa-miR-4704-3p, hsa-miR-6877-3p, hsa-miR-18b-3p, hsa-miR-15b-5p, hsa-let-7f-2-3p, hsa-miR-576-3p, hsa-miR-1273h-5p, hsa-miR-25-5p, hsa-miR-3616-5p, hsa-miR-887-5p, hsa-miR-6784-3p, hsa-miR-571, hsa-miR-939-3p, hsa-miR-6888-5p, hsa-miR-3194-3p,
hsa-miR-523-5p, hsa-miR-4314, hsa-miR-24-3p, hsa-miR-671-5p, hsa-miR-769-5p, hsa-miR-6808-3p, hsa-miR-7847-3p, hsa-miR-4435, hsa-miR-3940-5p, hsa-miR-6765-5p, hsa-miR-542-3p, hsa-miR-26a-5p, hsa-miR-942-5p, hsa-miR-6743-5p, hsa-miR-4646-3p, hsa-miR-6845-3p, hsa-miR-6873-5p, hsa-miR-5196-3p, hsa-let-7f-5p, hsa-miR-195-5p, hsa-miR-6882-3p, hsa-miR-548ah-3p, hsa-miR-107, hsa-miR-520g-3p, hsa-miR-6815-3p,
hsa-miR-548ad-5p, hsa-miR-4514, hsa-miR-199a-3p, hsa-miR-4793-3p, hsa-miR-147a, hsa-miR-6839-3p, hsa-miR-378c, hsa-miR-708-5p, hsa-miR-296-3p, hsa-miR-548j-5p, hsa-miR-7977, hsa-miR-4755-3p, hsa-miR-7975, hsa-miR-507, hsa-miR-216a-5p, hsa-miR-6866-3p, hsa-miR-7151-5p, hsa-miR-5692b, hsa-miR-6844, hsa-miR-3928-3p, hsa-miR-200c-3p, hsa-miR-6733-3p, hsa-miR-6767-3p, hsa-miR-4715-5p, hsa-miR-302d-3p,
hsa-miR-101-3p, hsa-miR-4703-5p, hsa-miR-2276-3p, hsa-miR-892c-3p, hsa-miR-4731-3p, hsa-miR-6766-5p, hsa-miR-6787-5p, hsa-miR-429, hsa-miR-3139, hsa-miR-216b-5p, hsa-miR-6769b-5p, hsa-miR-381-3p, hsa-miR-4298, hsa-miR-1268b, hsa-miR-548aj-5p, hsa-miR-8063, hsa-miR-4433a-3p, hsa-miR-759, hsa-miR-3614-5p, hsa-miR-1296-3p, hsa-miR-7849-3p, hsa-miR-6780a-3p, hsa-miR-4436b-3p, hsa-miR-21-5p, hsa-miR-3659,
hsa-miR-145-3p, hsa-miR-539-5p, hsa-miR-4712-5p, hsa-miR-877-3p, hsa-miR-6848-3p, hsa-miR-6862-3p, hsa-miR-6893-5p, hsa-miR-576-5p, hsa-miR-377-3p, hsa-miR-548o-3p, hsa-miR-216a-3p, hsa-miR-4301, hsa-miR-3924, hsa-miR-548z, hsa-miR-4452, hsa-miR-4793-5p, hsa-miR-4796-3p, hsa-miR-4727-3p, hsa-miR-3145-3p, hsa-miR-100-3p, hsa-miR-577, hsa-miR-23b-5p, hsa-miR-6881-3p, hsa-miR-767-5p, hsa-miR-6838-3p,
hsa-miR-4307, hsa-miR-5695, hsa-miR-7113-5p, hsa-miR-548am-3p, hsa-miR-767-3p, hsa-miR-545-3p, hsa-miR-93-5p, hsa-miR-20b-5p, hsa-miR-6814-5p, hsa-miR-7843-5p, hsa-miR-5007-5p, hsa-miR-4287, hsa-miR-6833-3p, hsa-miR-6883-3p, hsa-miR-6856-5p, hsa-miR-6756-5p, hsa-miR-1229-3p, hsa-miR-3689b-3p, hsa-miR-4279, hsa-miR-6722-3p, hsa-miR-4697-5p, hsa-miR-27a-5p, hsa-miR-4645-5p, hsa-miR-26b-5p, hsa-miR-485-3p,
hsa-miR-541-3p, hsa-miR-6783-3p, hsa-miR-497-5p, hsa-miR-3652, hsa-miR-302c-3p, hsa-miR-548ac, hsa-miR-1266-3p, hsa-miR-519b-5p, hsa-miR-6843-3p, hsa-miR-4297, hsa-miR-8082, hsa-miR-148b-3p, hsa-miR-875-3p, hsa-miR-1296-5p, hsa-miR-607, hsa-miR-3657, hsa-miR-181b-5p, hsa-miR-2392, hsa-miR-1343-3p, hsa-miR-519d-5p, hsa-miR-3126-3p, hsa-miR-338-5p, hsa-miR-6836-3p, hsa-miR-8485, hsa-miR-6721-5p,
hsa-miR-2355-5p, hsa-miR-3922-5p, hsa-miR-520h, hsa-miR-3155b, hsa-miR-634, hsa-miR-4643, hsa-miR-892a, hsa-miR-4645-3p, hsa-miR-6886-3p, hsa-miR-550b-2-5p, hsa-miR-508-3p, hsa-miR-365a-5p, hsa-miR-153-5p, hsa-miR-3120-3p, hsa-miR-30e-3p, hsa-miR-663a, hsa-miR-548ay-3p, hsa-miR-548g-5p, hsa-miR-3168, hsa-miR-6832-5p, hsa-miR-1203, hsa-miR-548ar-5p, hsa-miR-584-3p, hsa-miR-3157-5p, hsa-miR-652-3p,
hsa-miR-382-5p, hsa-miR-1237-3p, hsa-miR-4739, hsa-miR-1200, hsa-miR-3182, hsa-miR-4325, hsa-miR-4513, hsa-miR-8064, hsa-miR-16-2-3p, hsa-miR-6794-3p, hsa-miR-181a-5p, hsa-miR-190a-3p, hsa-miR-5692c, hsa-miR-519c-5p, hsa-miR-6893-3p, hsa-miR-6741-3p, hsa-miR-1237-5p, hsa-miR-4434, hsa-miR-6834-3p, hsa-miR-484, hsa-miR-625-5p, hsa-miR-3149, hsa-miR-5584-3p, hsa-miR-4728-5p, hsa-miR-4768-5p,
hsa-miR-4510, hsa-miR-487a-3p, hsa-miR-4789-3p, hsa-miR-653-3p, hsa-miR-499a-3p, hsa-miR-5571-5p, hsa-miR-3128, hsa-miR-6867-3p, hsa-miR-551b-5p, hsa-miR-3909, hsa-miR-127-5p, hsa-miR-218-5p, hsa-miR-320a-3p, hsa-miR-3177-5p, hsa-miR-137-3p, hsa-miR-3681-3p, hsa-miR-212-3p, hsa-miR-1248, hsa-miR-4260, hsa-miR-4488, hsa-miR-6852-5p, hsa-miR-211-5p, hsa-miR-181a-2-3p, hsa-miR-8065, hsa-let-7c-3p,
hsa-miR-6804-3p, hsa-miR-519e-5p, hsa-miR-193b-3p, hsa-miR-5685, hsa-miR-2682-3p, hsa-miR-6782-5p, hsa-miR-371a-5p, hsa-miR-4722-5p, hsa-miR-548aq-5p, hsa-miR-4256, hsa-miR-589-3p, hsa-miR-126-5p, hsa-miR-548bb-5p, hsa-miR-3116, hsa-miR-6086, hsa-miR-4306, hsa-miR-6816-5p, hsa-miR-4756-3p, hsa-miR-98-3p, hsa-miR-670-5p, hsa-miR-6750-5p, hsa-miR-449b-5p, hsa-miR-4782-5p, hsa-miR-1257, hsa-miR-548ar-3p,
hsa-miR-6738-3p, hsa-miR-128-3p, hsa-miR-6731-5p, hsa-miR-548y, hsa-miR-605-3p, hsa-miR-6501-3p, hsa-miR-518e-5p, hsa-miR-502-5p, hsa-miR-302a-5p, hsa-miR-6859-5p, hsa-miR-517c-3p, hsa-miR-20a-3p, hsa-miR-6780b-3p, hsa-miR-7845-5p, hsa-miR-580-5p, hsa-miR-15a-3p, hsa-miR-4533, hsa-miR-1270, hsa-let-7g-3p, hsa-miR-8084, hsa-miR-3926, hsa-miR-99a-3p, hsa-miR-6516-3p, hsa-miR-196a-5p, hsa-miR-500a-3p,
hsa-miR-5683, hsa-miR-616-5p, hsa-miR-34a-5p, hsa-miR-6789-3p, hsa-miR-185-5p, hsa-miR-4423-5p, hsa-miR-6845-5p, hsa-miR-431-5p, hsa-miR-6818-3p, hsa-miR-345-5p, hsa-miR-378a-5p, hsa-miR-378j, hsa-miR-4767, hsa-miR-6739-5p, hsa-miR-3117-3p, hsa-miR-331-3p, hsa-miR-548f-5p, hsa-miR-520c-5p, hsa-miR-6132, hsa-miR-210-3p, hsa-miR-6735-5p, hsa-miR-4503, hsa-miR-3658, hsa-miR-6875-3p, hsa-miR-642b-3p,
hsa-miR-4659b-3p, hsa-miR-6839-5p, hsa-miR-4469, hsa-miR-1225-3p, hsa-miR-4711-3p, hsa-miR-181c-3p, hsa-miR-217-5p, hsa-miR-5008-5p, hsa-miR-6805-3p, hsa-miR-548aa, hsa-miR-617, hsa-miR-1268a, hsa-miR-517b-3p, hsa-miR-4507, hsa-miR-6755-5p, hsa-miR-5698, hsa-miR-224-5p, hsa-miR-548h-5p, hsa-miR-215-3p, hsa-miR-24-2-5p, hsa-miR-548ab, hsa-miR-103a-3p, hsa-miR-944, hsa-miR-6741-5p, hsa-miR-4720-3p,
hsa-miR-548g-3p, hsa-miR-3200-5p, hsa-miR-6821-3p, hsa-miR-132-3p, hsa-miR-557, hsa-miR-6882-5p, hsa-miR-4766-3p, hsa-miR-29c-3p, hsa-miR-3917, hsa-miR-192-5p, hsa-miR-873-3p, hsa-miR-573, hsa-miR-548m, hsa-miR-3667-5p, hsa-miR-548f-3p, hsa-miR-302d-5p, hsa-miR-328-3p, hsa-miR-4328, hsa-miR-6864-3p, hsa-miR-4275, hsa-miR-4719, hsa-let-7g-5p, hsa-miR-6747-3p, hsa-miR-3529-5p, hsa-miR-326,
hsa-miR-6827-5p, hsa-miR-6796-3p, hsa-miR-4660, hsa-miR-4270, hsa-miR-8062, hsa-miR-3196, hsa-miR-3689a-3p, hsa-miR-4317, hsa-miR-329-3p, hsa-miR-1253, hsa-miR-548ap-5p, hsa-miR-5197-3p, hsa-miR-6883-5p, hsa-miR-3942-5p, hsa-miR-940, hsa-miR-454-5p, hsa-miR-8087, hsa-miR-154-3p, hsa-miR-6830-3p, hsa-miR-1267, hsa-miR-3127-5p, hsa-miR-3160-3p, hsa-miR-199a-5p, hsa-miR-1207-5p, hsa-miR-4703-3p,
hsa-miR-6799-5p, hsa-miR-6876-3p, hsa-miR-6780a-5p, hsa-miR-362-5p, hsa-miR-1827, hsa-miR-4774-3p, hsa-miR-4654, hsa-miR-6857-5p, hsa-miR-3978, hsa-miR-556-5p, hsa-miR-5192, hsa-miR-6514-3p, hsa-miR-1913, hsa-miR-541-5p, hsa-miR-892c-5p, hsa-miR-320e, hsa-miR-3122, hsa-miR-124-3p, hsa-miR-559, hsa-miR-4482-3p, hsa-miR-5691, hsa-miR-550a-3p, hsa-miR-6771-3p, hsa-miR-3119, hsa-miR-378e,
hsa-miR-6884-5p, hsa-miR-1910-3p, hsa-miR-711, hsa-miR-887-3p, hsa-miR-4666a-5p, hsa-miR-146a-5p, hsa-miR-3125, hsa-miR-4644, hsa-miR-6770-5p, hsa-miR-6794-5p, hsa-miR-205-5p, hsa-miR-6860, hsa-miR-370-5p, hsa-miR-4475, hsa-miR-5010-3p, hsa-miR-6802-3p, hsa-miR-4453, hsa-miR-1285-3p, hsa-miR-8081, hsa-miR-4684-5p, hsa-miR-554, hsa-miR-4433a-5p, hsa-miR-4476, hsa-miR-30a-5p, hsa-miR-4666a-3p,
hsa-miR-6821-5p, hsa-miR-6819-3p, hsa-miR-936, hsa-miR-499b-3p, hsa-miR-5696, hsa-miR-4694-3p, hsa-miR-4443, hsa-miR-6736-5p, hsa-miR-15a-5p, hsa-miR-4322, hsa-miR-548e-3p, hsa-miR-4700-3p, hsa-miR-5000-5p, hsa-miR-4716-3p, hsa-miR-25-3p, hsa-miR-513b-5p, hsa-miR-3674, hsa-miR-6751-3p, hsa-miR-513a-5p, hsa-miR-7852-3p, hsa-miR-2278, hsa-miR-5572, hsa-miR-593-3p, hsa-miR-6858-5p, hsa-miR-6823-5p,
hsa-miR-513a-3p, hsa-miR-4485-5p, hsa-miR-637, hsa-miR-216b-3p, hsa-miR-432-5p, hsa-miR-222-3p, hsa-miR-1297, hsa-miR-4666b, hsa-miR-6501-5p, hsa-miR-6502-3p, hsa-miR-2113, hsa-miR-5582-3p, hsa-miR-302b-3p, hsa-miR-7110-5p, hsa-miR-32-5p, hsa-miR-603, hsa-miR-6746-5p, hsa-miR-4651, hsa-miR-372-5p, hsa-miR-6803-5p, hsa-miR-6764-5p, hsa-miR-7853-5p, hsa-miR-6778-3p, hsa-miR-485-5p, hsa-miR-6760-3p,
hsa-miR-4746-3p, hsa-miR-6793-3p, hsa-miR-18a-3p, hsa-miR-133a-3p, hsa-miR-6816-3p, hsa-miR-99b-3p, hsa-miR-3689c, hsa-miR-646, hsa-miR-297, hsa-miR-511-3p, hsa-miR-122b-3p, hsa-miR-1323, hsa-miR-7844-5p, hsa-miR-374b-5p, hsa-miR-3977, hsa-miR-23b-3p, hsa-miR-503-5p, hsa-miR-659-3p, hsa-miR-22-3p, hsa-miR-519a-5p, hsa-miR-1587, hsa-miR-520a-5p, hsa-miR-562, hsa-miR-4638-5p, hsa-miR-20a-5p,
hsa-miR-3975, hsa-miR-499b-5p, hsa-miR-181d-5p, hsa-miR-125b-5p, hsa-miR-4765, hsa-miR-4318, hsa-miR-29a-5p, hsa-miR-548ap-3p, hsa-miR-122-5p, hsa-miR-340-3p, hsa-let-7e-5p, hsa-miR-567, hsa-miR-4999-5p, hsa-miR-3129-5p, hsa-miR-4662a-3p, hsa-miR-3179, hsa-miR-335-5p, hsa-miR-4690-5p, hsa-miR-328-5p, hsa-miR-98-5p, hsa-miR-4632-5p, hsa-miR-483-5p, hsa-miR-361-5p, hsa-miR-6503-3p, hsa-miR-548p,
hsa-miR-376c-3p, hsa-miR-744-5p, hsa-miR-4668-3p, hsa-miR-4669, hsa-miR-6726-5p, hsa-miR-1208, hsa-miR-4780, hsa-miR-4537, hsa-miR-370-3p, hsa-miR-134-3p, hsa-miR-4769-5p, hsa-miR-6754-5p, hsa-miR-6736-3p, hsa-miR-1303, hsa-miR-323b-3p, hsa-miR-6763-5p, hsa-miR-4670-3p, hsa-miR-208a-5p, hsa-miR-660-3p, hsa-miR-302c-5p, hsa-miR-1277-5p, hsa-miR-548s, hsa-miR-30a-3p, hsa-miR-3942-3p, hsa-miR-4650-3p,
hsa-miR-6868-3p, hsa-miR-581, hsa-miR-29b-3p, hsa-miR-8076, hsa-miR-504-5p, hsa-miR-7162-3p, hsa-miR-28-5p, hsa-miR-4483, hsa-miR-30b-5p, hsa-miR-6720-5p, hsa-miR-1276, hsa-miR-340-5p, hsa-miR-500b-3p, hsa-miR-532-3p, hsa-miR-548j-3p, hsa-miR-19b-3p, hsa-miR-3688-5p, hsa-miR-4684-3p, hsa-miR-185-3p, hsa-miR-4324, hsa-miR-208a-3p, hsa-miR-1180-3p, hsa-miR-518c-5p, hsa-miR-1245a, hsa-miR-488-3p,
hsa-miR-3945, hsa-miR-6500-3p, hsa-miR-615-3p, hsa-miR-6513-5p, hsa-miR-6890-3p, hsa-miR-3919, hsa-miR-497-3p, hsa-miR-1184, hsa-miR-376b-3p, hsa-miR-129-5p, hsa-miR-606, hsa-miR-548w, hsa-miR-4524b-5p, hsa-miR-3133, hsa-miR-6869-5p, hsa-miR-548a-3p, hsa-miR-4649-5p, hsa-miR-8077, hsa-miR-298, hsa-miR-7111-3p, hsa-let-7f-1-3p, hsa-miR-5186, hsa-miR-449b-3p, hsa-miR-8083, hsa-miR-517a-3p,
hsa-miR-483-3p, hsa-miR-4253, hsa-miR-3165, hsa-miR-3915, hsa-miR-4755-5p, hsa-miR-186-3p, hsa-let-7a-2-3p, hsa-miR-6853-5p, hsa-miR-769-3p, hsa-miR-619-5p, hsa-miR-490-3p, hsa-miR-6134, hsa-miR-4776-5p, hsa-miR-4316, hsa-miR-3127-3p, hsa-miR-3686, hsa-miR-4714-5p, hsa-miR-4263, hsa-miR-338-3p, hsa-miR-139-5p, hsa-miR-2116-3p, hsa-miR-450a-1-3p, hsa-miR-6719-3p, hsa-miR-6857-3p, hsa-miR-1537-3p,
hsa-miR-4663, hsa-miR-3157-3p, hsa-miR-6895-5p, hsa-miR-1306-3p, hsa-miR-4430, hsa-miR-18a-5p, hsa-miR-4524a-5p, hsa-miR-620, hsa-miR-125a-3p, hsa-miR-519c-3p, hsa-miR-4758-3p, hsa-miR-6745, hsa-miR-544b, hsa-miR-367-5p, hsa-miR-432-3p, hsa-miR-100-5p, hsa-miR-4302, hsa-miR-214-3p, hsa-miR-33a-3p, hsa-miR-1244, hsa-miR-3126-5p, hsa-miR-3529-3p, hsa-miR-3155a, hsa-miR-3202, hsa-miR-4470,
hsa-miR-92b-3p, hsa-miR-548au-5p, hsa-miR-564, hsa-miR-324-5p, hsa-miR-548ay-5p, hsa-miR-455-3p, hsa-miR-412-3p, hsa-miR-3183, hsa-miR-4524a-3p, hsa-miR-4688, hsa-miR-4257, hsa-miR-34b-5p, hsa-miR-4639-3p, hsa-miR-675-5p, hsa-miR-3192-5p, hsa-miR-4768-3p, hsa-miR-375-3p, hsa-miR-874-5p, hsa-miR-10a-3p, hsa-miR-3120-5p, hsa-miR-130b-5p, hsa-miR-3622b-5p, hsa-miR-525-5p, hsa-miR-6800-3p, hsa-miR-4741,
hsa-miR-548az-5p, hsa-miR-6835-5p, hsa-miR-4674, hsa-miR-6504-3p, hsa-miR-4477a, hsa-miR-548t-3p, hsa-miR-1287-5p, hsa-miR-3136-5p, hsa-miR-5703, hsa-miR-3158-5p, hsa-miR-1252-3p, hsa-miR-3671, hsa-miR-1295b-3p, hsa-miR-548am-5p, hsa-miR-7155-5p, hsa-miR-136-5p, hsa-miR-1233-5p, hsa-miR-522-5p, hsa-miR-4720-5p, hsa-miR-371b-5p, hsa-miR-4467, hsa-miR-5694, hsa-miR-3150a-3p, hsa-miR-492, hsa-miR-5580-3p,
hsa-miR-4668-5p, hsa-miR-6851-5p, hsa-miR-4690-3p, hsa-miR-7113-3p, hsa-miR-422a, hsa-miR-6085, hsa-miR-4427, hsa-miR-6777-3p, hsa-miR-219b-3p, hsa-miR-3136-3p, hsa-miR-513c-5p, hsa-miR-376a-3p, hsa-miR-7151-3p, hsa-miR-520d-5p, hsa-miR-6800-5p, hsa-miR-6779-5p, hsa-miR-4709-3p, hsa-miR-452-3p, hsa-miR-129-1-3p, hsa-miR-126-3p, hsa-miR-513c-3p, hsa-miR-323a-5p, hsa-miR-6849-3p, hsa-miR-505-3p, hsa-miR-3910,
hsa-miR-6130, hsa-miR-7703, hsa-miR-3913-5p, hsa-miR-149-3p, hsa-miR-4676-3p, hsa-miR-449a, hsa-miR-8085, hsa-miR-4803, hsa-miR-181b-2-3p, hsa-miR-548ah-5p, hsa-miR-6813-3p, hsa-miR-1255a, hsa-miR-200b-3p, hsa-miR-3914, hsa-miR-6507-5p, hsa-miR-4269, hsa-miR-544a, hsa-miR-630, hsa-miR-570-3p, hsa-miR-6829-3p, hsa-miR-34c-5p, hsa-miR-4778-5p, hsa-miR-4667-3p, hsa-miR-6818-5p, hsa-miR-495-3p,
hsa-miR-527, hsa-miR-627-5p, hsa-miR-1260a, hsa-miR-670-3p, hsa-miR-3150b-3p, hsa-miR-5589-3p, hsa-miR-6762-3p, hsa-miR-1298-5p, hsa-miR-3667-3p, hsa-miR-4649-3p, hsa-miR-187-5p, hsa-miR-4749-5p, hsa-miR-5196-5p, hsa-miR-650, hsa-miR-508-5p, hsa-miR-7161-5p, hsa-miR-4693-5p, hsa-miR-6729-5p, hsa-miR-548d-3p, hsa-miR-1238-3p, hsa-miR-4784, hsa-miR-3188, hsa-miR-4639-5p, hsa-miR-3690, hsa-miR-6842-5p,
hsa-miR-5699-3p, hsa-miR-1306-5p, hsa-miR-16-1-3p, hsa-miR-4447, hsa-miR-1909-3p, hsa-miR-5189-3p, hsa-miR-4773, hsa-miR-6788-5p, hsa-miR-96-5p, hsa-miR-30b-3p, hsa-miR-5583-3p, hsa-miR-449c-5p, hsa-miR-6892-5p, hsa-miR-141-3p, hsa-miR-4436b-5p, hsa-miR-3918, hsa-miR-1307-3p, hsa-miR-7-5p, hsa-miR-4731-5p, hsa-miR-5682, hsa-miR-3187-5p, hsa-miR-6734-3p, hsa-miR-4261, hsa-miR-3912-3p, hsa-miR-196b-3p,
hsa-miR-8072, hsa-miR-1293, hsa-miR-4751, hsa-miR-4433b-3p, hsa-miR-6797-5p, hsa-miR-211-3p, hsa-miR-4638-3p, hsa-miR-4708-5p, hsa-miR-4255, hsa-miR-5589-5p, hsa-miR-542-5p, hsa-miR-302b-5p, hsa-miR-3185, hsa-miR-770-5p, hsa-miR-3121-5p, hsa-miR-4326, hsa-miR-574-5p, hsa-miR-7114-5p, hsa-miR-592, hsa-miR-8056, hsa-miR-6771-5p, hsa-miR-6823-3p, hsa-miR-4472, hsa-miR-16-5p, hsa-miR-548c-5p,
hsa-miR-8080, hsa-miR-500b-5p, hsa-miR-1250-3p, hsa-miR-3148, hsa-miR-302e, hsa-miR-5690, hsa-miR-518f-5p, hsa-miR-3074-5p, hsa-miR-522-3p, hsa-miR-421, hsa-miR-4438, hsa-miR-301b-5p, hsa-miR-1295a, hsa-miR-199b-3p, hsa-miR-181b-3p, hsa-miR-548x-5p, hsa-miR-1185-1-3p, hsa-miR-588, hsa-miR-6127, hsa-miR-6891-3p, hsa-miR-7155-3p, hsa-miR-3927-3p, hsa-miR-3973, hsa-miR-92a-2-5p, hsa-miR-193a-5p,
hsa-miR-5681a, hsa-miR-4474-3p, hsa-miR-4446-3p, hsa-miR-8060, hsa-miR-6129, hsa-miR-7158-5p, hsa-miR-5587-3p, hsa-miR-197-3p, hsa-miR-3936, hsa-miR-1287-3p, hsa-miR-4721, hsa-miR-3651, hsa-miR-519d-3p, hsa-miR-7110-3p, hsa-miR-551b-3p, hsa-miR-548t-5p, hsa-miR-4303, hsa-miR-8059, hsa-miR-655-5p, hsa-miR-17-5p, hsa-miR-93-3p, hsa-miR-95-5p, hsa-miR-590-3p, hsa-miR-320c, hsa-miR-512-3p,
hsa-miR-548e-5p, hsa-miR-342-3p, hsa-miR-30d-3p, hsa-miR-3180-3p, hsa-miR-4726-3p, hsa-miR-4276, hsa-miR-622, hsa-miR-2467-5p, hsa-miR-6512-5p, hsa-miR-4722-3p, hsa-miR-4265, hsa-miR-204-3p, hsa-miR-6835-3p, hsa-miR-3152-5p, hsa-miR-578, hsa-miR-5697, hsa-miR-3920, hsa-miR-23a-5p, hsa-miR-4695-3p, hsa-miR-378g, hsa-miR-3153, hsa-miR-6878-5p, hsa-miR-877-5p, hsa-miR-3613-5p, hsa-miR-891b,
hsa-miR-3123, hsa-miR-6809-5p, hsa-miR-329-5p, hsa-miR-6734-5p, hsa-miR-365a-3p, hsa-miR-362-3p, hsa-miR-3065-3p, hsa-miR-548az-3p, hsa-miR-4293, hsa-miR-6726-3p, hsa-miR-6079, hsa-miR-6807-5p, hsa-miR-4764-5p, hsa-miR-203a-3p, hsa-miR-1249-5p, hsa-miR-5007-3p, hsa-miR-4640-5p, hsa-let-7c-5p, hsa-let-7b-5p, hsa-miR-4726-5p, hsa-miR-4516, hsa-miR-6846-3p, hsa-miR-6785-5p, hsa-miR-6861-3p, hsa-miR-125a-5p,
hsa-miR-3194-5p, hsa-miR-4759, hsa-miR-222-5p, hsa-miR-885-3p, hsa-miR-526b-5p, hsa-miR-3668, hsa-miR-6795-5p, hsa-miR-545-5p, hsa-miR-548as-5p, hsa-miR-6828-5p, hsa-miR-4634, hsa-miR-6884-3p, hsa-miR-378i, hsa-miR-7705, hsa-miR-6887-5p, hsa-miR-4271, hsa-miR-3614-3p, hsa-miR-34b-3p, hsa-miR-4448, hsa-miR-202-5p, hsa-miR-4499, hsa-miR-6089, hsa-miR-320b, hsa-miR-6822-5p, hsa-miR-196a-3p,
hsa-miR-5093, hsa-miR-7112-5p, hsa-miR-3163, hsa-miR-628-3p, hsa-miR-5579-5p, hsa-miR-4738-3p, hsa-miR-548c-3p, hsa-miR-4717-3p, hsa-miR-144-3p, hsa-miR-514a-3p, hsa-miR-4760-3p, hsa-miR-17-3p, hsa-miR-6769a-5p, hsa-miR-21-3p, hsa-miR-4495, hsa-miR-4439, hsa-miR-548at-5p, hsa-miR-133b, hsa-miR-1227-3p, hsa-miR-3960, hsa-miR-6077, hsa-miR-631, hsa-miR-3685, hsa-miR-661, hsa-miR-373-5p,
hsa-miR-3156-3p, hsa-miR-6505-3p, hsa-miR-6895-3p, hsa-miR-1972, hsa-miR-583, hsa-miR-4772-3p, hsa-miR-221-5p, hsa-miR-29a-3p, hsa-miR-3606-5p, hsa-miR-6826-5p, hsa-miR-4713-5p, hsa-miR-491-3p, hsa-miR-10a-5p, hsa-miR-6780b-5p, hsa-miR-4691-3p, hsa-miR-924, hsa-miR-4761-3p, hsa-miR-6891-5p, hsa-miR-5100, hsa-miR-4705, hsa-miR-608, hsa-miR-744-3p, hsa-miR-452-5p, hsa-miR-1304-5p, hsa-miR-142-3p,
hsa-miR-5094, hsa-miR-642a-3p, hsa-miR-6756-3p, hsa-miR-6810-5p, hsa-miR-148a-3p, hsa-miR-450b-5p, hsa-miR-4658, hsa-miR-6808-5p, hsa-miR-3171, hsa-miR-1301-3p, hsa-miR-3916, hsa-miR-6866-5p, hsa-miR-6798-5p, hsa-miR-24-1-5p, hsa-miR-106b-5p, hsa-miR-4753-3p, hsa-miR-3650, hsa-miR-4466, hsa-miR-4310, hsa-miR-1283, hsa-miR-6740-5p, hsa-miR-379-5p, hsa-miR-4756-5p, hsa-miR-548u, hsa-miR-198,
hsa-miR-3622a-5p, hsa-miR-514b-5p, hsa-let-7d-5p, hsa-miR-1914-5p, hsa-miR-3613-3p, hsa-miR-6742-3p, hsa-miR-374a-5p, hsa-miR-4456, hsa-miR-1260b, hsa-miR-378h, hsa-miR-616-3p, hsa-miR-4433b-5p, hsa-miR-378b, hsa-miR-4706, hsa-miR-6072, hsa-miR-135a-3p, hsa-miR-6852-3p, hsa-miR-4524b-3p, hsa-miR-612, hsa-miR-6888-3p, hsa-miR-4707-3p, hsa-miR-6791-3p, hsa-miR-1305, hsa-miR-195-3p, hsa-miR-4770,
hsa-miR-1915-3p, hsa-miR-518a-5p, hsa-miR-4733-5p, hsa-miR-4425, hsa-miR-4697-3p, hsa-miR-5190, hsa-miR-506-5p, hsa-miR-3941, hsa-miR-4723-3p, hsa-miR-4789-5p, hsa-miR-645, hsa-miR-1-3p, hsa-miR-6759-5p, hsa-miR-3974, hsa-miR-5590-3p, hsa-miR-5688, hsa-miR-520d-3p, hsa-miR-1185-2-3p, hsa-miR-6748-3p, hsa-miR-6885-5p, hsa-miR-587, hsa-miR-188-5p, hsa-miR-4802-3p, hsa-miR-1299, hsa-miR-148b-5p,
hsa-miR-502-3p, hsa-miR-6817-3p, hsa-miR-526a-5p, hsa-miR-6871-3p, hsa-miR-6778-5p, hsa-miR-658, hsa-miR-301a-5p, hsa-miR-125b-2-3p, hsa-miR-6090, hsa-miR-1290, hsa-miR-3605-5p, hsa-miR-6507-3p, hsa-miR-4802-5p, hsa-miR-6506-5p, hsa-miR-6752-5p, hsa-miR-4781-3p, hsa-miR-4699-3p, hsa-miR-363-3p, hsa-miR-188-3p, hsa-miR-9500, hsa-miR-548aq-3p, hsa-miR-4262, hsa-miR-5680, hsa-miR-888-3p, hsa-miR-3923,
hsa-miR-4683, hsa-miR-5006-3p, hsa-miR-150-5p, hsa-miR-4795-5p, hsa-miR-7704, hsa-miR-539-3p, hsa-miR-4729, hsa-miR-4252, hsa-miR-922, hsa-miR-6873-3p, hsa-miR-335-3p, hsa-miR-4701-3p, hsa-miR-6728-3p, hsa-miR-4327, hsa-miR-6074, hsa-miR-4517, hsa-miR-2117, hsa-miR-514a-5p, hsa-miR-1285-5p, hsa-miR-5702, hsa-miR-668-3p, hsa-miR-1226-5p, hsa-miR-3661, hsa-miR-1304-3p, hsa-miR-7973,
hsa-miR-324-3p, hsa-miR-6865-3p, hsa-miR-626, hsa-miR-2355-3p, hsa-miR-4695-5p, hsa-miR-548aj-3p, hsa-miR-6894-5p, hsa-miR-1182, hsa-miR-3180, hsa-miR-4529-5p, hsa-miR-6859-3p, hsa-miR-378a-3p, hsa-miR-7854-3p, hsa-miR-4422, hsa-miR-548d-5p, hsa-miR-4635, hsa-miR-4742-3p, hsa-miR-5701, hsa-miR-1255b-5p, hsa-miR-4799-5p, hsa-miR-4732-5p, hsa-miR-4330, hsa-miR-6786-3p, hsa-miR-5011-5p, hsa-miR-6876-5p,
hsa-miR-654-3p, hsa-miR-548as-3p, hsa-miR-651-5p, hsa-miR-424-5p, hsa-miR-1233-3p, hsa-miR-302a-3p, hsa-miR-4458, hsa-miR-6088, hsa-miR-411-5p, hsa-miR-4468, hsa-miR-6817-5p, hsa-miR-330-5p, hsa-miR-5588-5p, hsa-miR-4295, hsa-miR-2054, hsa-miR-942-3p, hsa-miR-5689, hsa-miR-367-3p, hsa-miR-6730-3p, hsa-miR-1262, hsa-miR-548v, hsa-let-7i-5p, hsa-miR-548b-5p, hsa-miR-154-5p, hsa-miR-6832-3p,
hsa-miR-34a-3p, hsa-miR-6792-3p, hsa-miR-511-5p, hsa-miR-152-3p, hsa-miR-454-3p, hsa-miR-6834-5p, hsa-miR-4725-3p, hsa-miR-500a-5p, hsa-miR-3617-3p, hsa-miR-1252-5p, hsa-miR-6768-3p, hsa-miR-3154, hsa-miR-4747-3p, hsa-miR-3620-3p, hsa-miR-6515-3p, hsa-miR-4777-5p, hsa-miR-383-3p, hsa-miR-374c-3p, hsa-miR-3680-3p, hsa-miR-1236-3p, hsa-miR-4500, hsa-miR-30e-5p, hsa-miR-513b-3p, hsa-miR-1278, hsa-miR-5692a,
hsa-miR-504-3p, hsa-miR-4465, hsa-miR-6879-5p, hsa-miR-4420, hsa-miR-4446-5p, hsa-miR-548ak, hsa-miR-6880-5p, hsa-miR-5582-5p, hsa-miR-92a-3p, hsa-miR-3186-3p, hsa-miR-1468-3p, hsa-miR-4471, hsa-miR-6801-5p, hsa-miR-3135a, hsa-miR-6840-3p, hsa-miR-664a-3p, hsa-miR-6874-3p, hsa-miR-1197, hsa-miR-6762-5p, hsa-miR-215-5p, hsa-miR-676-5p, hsa-miR-4736, hsa-miR-4254, hsa-miR-4744, hsa-miR-1292-3p,
hsa-miR-4662a-5p, hsa-miR-8079, hsa-miR-6781-5p, hsa-miR-196b-5p, hsa-miR-4701-5p, hsa-miR-510-5p, hsa-miR-4689, hsa-miR-369-3p, hsa-miR-30c-2-3p, hsa-miR-143-3p, hsa-miR-219b-5p, hsa-miR-548ae-5p, hsa-miR-7160-5p, hsa-miR-4539, hsa-miR-9-3p, hsa-miR-5003-5p, hsa-miR-6847-3p, hsa-miR-6813-5p, hsa-miR-145-5p, hsa-miR-591, hsa-miR-30c-1-3p, hsa-miR-1224-5p, hsa-miR-8055, hsa-miR-373-3p, hsa-miR-1302,
hsa-miR-4673, hsa-miR-1205, hsa-miR-4282, hsa-miR-4686, hsa-miR-1247-3p, hsa-miR-301a-3p, hsa-miR-524-5p, hsa-miR-1245b-3p, hsa-miR-659-5p, hsa-miR-6879-3p, hsa-miR-548au-3p, hsa-miR-301b-3p, hsa-miR-224-3p, hsa-miR-223-5p, hsa-miR-4775, hsa-miR-4801, hsa-miR-27b-3p, hsa-miR-378f, hsa-miR-491-5p, hsa-miR-2110, hsa-miR-514b-3p, hsa-miR-6831-5p, hsa-miR-4727-5p, hsa-miR-10b-5p, hsa-miR-138-2-3p,
hsa-miR-585-3p, hsa-miR-6769b-3p, hsa-miR-6753-5p, hsa-miR-4428, hsa-miR-4284, hsa-miR-518d-5p, hsa-miR-548bb-3p, hsa-miR-6071, hsa-miR-101-5p, hsa-miR-552-5p, hsa-miR-203b-3p, hsa-miR-6838-5p, hsa-miR-186-5p, hsa-miR-3137, hsa-miR-627-3p, hsa-miR-105-5p, hsa-miR-3663-5p, hsa-miR-208b-5p, hsa-miR-642a-5p, hsa-miR-1206, hsa-miR-6516-5p, hsa-miR-425-5p, hsa-miR-6769a-3p, hsa-miR-5011-3p, hsa-miR-130b-3p,
hsa-miR-371b-3p, hsa-miR-635, hsa-miR-5699-5p, hsa-miR-6514-5p, hsa-miR-4531, hsa-miR-7156-3p, hsa-miR-6774-5p, hsa-miR-1226-3p, hsa-miR-92a-1-5p, hsa-miR-339-5p, hsa-miR-183-3p, hsa-miR-4648, hsa-miR-4728-3p, hsa-miR-3928-5p, hsa-miR-510-3p, hsa-miR-29b-1-5p, hsa-miR-4753-5p, hsa-miR-4743-3p, hsa-miR-4761-5p, hsa-miR-4457, hsa-miR-651-3p, hsa-miR-4267, hsa-miR-3180-5p, hsa-miR-4691-5p, hsa-miR-384,
hsa-miR-6727-3p, hsa-miR-2053, hsa-miR-143-5p, hsa-miR-337-3p, hsa-miR-920, hsa-miR-6781-3p, hsa-miR-623, hsa-miR-664b-3p, hsa-miR-6829-5p, hsa-miR-548n, hsa-miR-4291, hsa-miR-520b-3p, hsa-miR-6790-3p, hsa-miR-1908-3p, hsa-miR-199b-5p, hsa-miR-5571-3p, hsa-miR-361-3p, hsa-miR-4665-3p, hsa-miR-30c-5p, hsa-miR-423-5p, hsa-miR-183-5p, hsa-miR-3187-3p, hsa-miR-5189-5p, hsa-miR-3675-3p, hsa-miR-501-5p,
hsa-miR-6511a-5p, hsa-miR-4323, hsa-miR-4487, hsa-miR-3189-5p, hsa-miR-3190-5p, hsa-miR-3617-5p, hsa-miR-218-2-3p, hsa-miR-7159-3p, hsa-miR-653-5p, hsa-miR-5587-5p, hsa-miR-4320, hsa-miR-548at-3p, hsa-miR-6512-3p, hsa-miR-4692, hsa-miR-3663-3p, hsa-miR-140-3p, hsa-miR-4294, hsa-miR-1236-5p, hsa-miR-7106-5p, hsa-miR-5047, hsa-miR-548a-5p, hsa-miR-3151-5p, hsa-miR-3677-5p, hsa-miR-3678-3p, hsa-miR-1908-5p,
hsa-miR-5001-3p, hsa-miR-155-5p, hsa-miR-1470, hsa-miR-4675, hsa-miR-4264, hsa-miR-6790-5p, hsa-miR-450a-2-3p, hsa-miR-3612, hsa-miR-4538, hsa-miR-3714, hsa-miR-6733-5p, hsa-miR-4530, hsa-miR-1281, hsa-miR-519a-3p, hsa-miR-6499-3p, hsa-miR-376a-5p, hsa-miR-493-5p, hsa-miR-6804-5p, hsa-miR-890, hsa-miR-6758-5p, hsa-miR-106b-3p, hsa-miR-4478, hsa-miR-4769-3p, hsa-miR-943, hsa-miR-4441,
hsa-miR-7112-3p, hsa-miR-885-5p, hsa-miR-6875-5p, hsa-miR-519b-3p, hsa-miR-372-3p, hsa-miR-4432, hsa-miR-6515-5p, hsa-miR-938, hsa-miR-1265, hsa-miR-7850-5p, hsa-miR-30d-5p, hsa-miR-6862-5p, hsa-miR-410-3p, hsa-miR-548av-3p, hsa-miR-1228-3p, hsa-miR-6732-3p, hsa-miR-4750-3p, hsa-let-7a-5p, hsa-miR-4740-3p, hsa-miR-488-5p, hsa-miR-6760-5p, hsa-miR-6868-5p, hsa-miR-599, hsa-miR-3611, hsa-let-7a-3p,
hsa-miR-597-3p, hsa-miR-4274, hsa-miR-493-3p, hsa-miR-6748-5p, hsa-miR-4685-3p, hsa-miR-142-5p, hsa-miR-4646-5p, hsa-miR-7150, hsa-miR-3689d, hsa-miR-6847-5p, hsa-miR-141-5p, hsa-miR-3199, hsa-miR-6128, hsa-miR-761, hsa-miR-4486, hsa-miR-520c-3p, hsa-miR-5581-5p, hsa-miR-548x-3p, hsa-miR-130a-3p, hsa-miR-6787-3p, hsa-miR-4300, hsa-miR-302f, hsa-miR-876-5p, hsa-miR-6867-5p, hsa-miR-4799-3p,
hsa-miR-223-3p, hsa-miR-1199-5p, hsa-miR-4423-3p, hsa-miR-221-3p, hsa-miR-181c-5p, hsa-miR-6796-5p, hsa-miR-520a-3p, hsa-miR-6751-5p, hsa-miR-4251, hsa-miR-1976, hsa-miR-4652-3p, hsa-miR-3927-5p, hsa-miR-149-5p, hsa-miR-5706, hsa-miR-2114-3p, hsa-miR-5088-3p, hsa-miR-574-3p, hsa-miR-1911-3p, hsa-miR-3646, hsa-miR-135a-5p, hsa-miR-3147, hsa-miR-6715b-5p, hsa-miR-330-3p, hsa-miR-1183, hsa-miR-3679-3p,
hsa-miR-4535, hsa-miR-3944-5p, hsa-miR-582-5p, hsa-miR-365b-5p, hsa-miR-6749-3p, hsa-miR-548ae-3p, hsa-miR-4786-5p, hsa-miR-4534, hsa-miR-1288-5p, hsa-miR-543, hsa-miR-29b-2-5p, hsa-miR-5591-5p, hsa-miR-629-3p, hsa-miR-3169, hsa-miR-3606-3p, hsa-miR-139-3p, hsa-miR-3672, hsa-miR-766-3p, hsa-miR-579-3p, hsa-miR-1178-5p, hsa-miR-1224-3p, hsa-miR-665, hsa-miR-5693, hsa-miR-4259, hsa-miR-4296,
hsa-miR-31-5p, hsa-miR-3929, hsa-miR-19a-3p, hsa-miR-4763-3p, hsa-miR-34c-3p, hsa-miR-3135b, hsa-miR-6837-3p, hsa-miR-4311, hsa-miR-6828-3p, hsa-miR-641, hsa-miR-515-5p, hsa-miR-409-3p, hsa-miR-654-5p, hsa-miR-6779-3p, hsa-miR-548i, hsa-miR-6758-3p, hsa-miR-363-5p, hsa-miR-3161, hsa-miR-548o-5p, hsa-miR-146b-3p, hsa-miR-194-5p, hsa-miR-6133, hsa-miR-6729-3p, hsa-miR-4277, hsa-miR-27a-3p,
hsa-miR-204-5p, hsa-miR-4421, hsa-miR-4659a-3p, hsa-miR-99a-5p, hsa-miR-205-3p, hsa-miR-378d, hsa-miR-140-5p, hsa-miR-214-5p, hsa-miR-760, hsa-miR-3162-5p, hsa-miR-501-3p, hsa-miR-4509, hsa-miR-6773-3p, hsa-miR-4708-3p, hsa-miR-486-3p, hsa-miR-3173-3p, hsa-miR-935, hsa-miR-4451, hsa-miR-548h-3p, hsa-miR-1284, hsa-miR-548aw, hsa-miR-6855-3p, hsa-miR-96-3p, hsa-miR-6131, hsa-miR-649,
hsa-miR-4501, hsa-miR-494-3p, hsa-miR-3616-3p, hsa-miR-1321, hsa-miR-6742-5p, hsa-miR-7851-3p, hsa-miR-7106-3p, hsa-miR-921, hsa-miR-451a, hsa-miR-6509-3p, hsa-miR-3664-3p, hsa-let-7b-3p, hsa-miR-520e-3p, hsa-miR-6809-3p, hsa-miR-193a-3p, hsa-miR-4536-5p, hsa-miR-937-5p, hsa-miR-5089-5p, hsa-miR-182-5p, hsa-miR-526b-3p, hsa-miR-4506, hsa-miR-6836-5p, hsa-miR-7157-5p, hsa-miR-7152-5p, hsa-miR-4286,
hsa-miR-3664-5p, hsa-miR-512-5p, hsa-miR-891a-3p, hsa-miR-556-3p, hsa-miR-208b-3p, hsa-miR-3666
